Organism: Candida parapsilosis CDC317
Source: Gene Ontology annotations
Aspect: biological process
Evidence codes: IEA electronic annotation

Genes annotated directly (3):
- RPN1 (proteasome regulatory particle base subunit): acts upstream of or within, IEA
- RPN3 (proteasome regulatory particle lid subunit): acts upstream of or within, IEA
- RPN2 (proteasome regulatory particle base subunit): acts upstream of or within, IEA

Further genes annotated to more specific terms (5):
CDC28, TRY3, TOR1, CPAR2_402350, OFD1

GO term: regulation of protein catabolic process
Any process that modulates the frequency, rate or extent of the chemical reactions and pathways resulting in the breakdown of a protein by the destruction of the native, active configuration, with or without the hydrolysis of peptide bonds.
Identifier: GO:0042176
Synonyms: regulation of cellular protein breakdown; regulation of cellular protein catabolic process; regulation of cellular protein catabolism; regulation of cellular protein degradation; regulation of protein breakdown; regulation of protein catabolism
Parent terms: is a regulation of catabolic process; is a regulation of protein metabolic process
Regulates: regulates protein catabolic process
Child terms with annotated genes: negative regulation of protein catabolic process (2); positive regulation of protein catabolic process (4); regulation of proteasomal protein catabolic process (4); regulation of protein catabolic process in the vacuole (1); regulation of ubiquitin-dependent protein catabolic process (4)
